Organism: Homo sapiens
Source: Harmonizome dataset Pathway Commons Protein-Protein Interactions
Set type: interacting protein
Association: protein-protein associations from low-throughput or high-throughput protein-protein interaction data
Measurement: association by data aggregation

Genes (1220):
SRSF4 NME1 CSTF1 ILF2 EBNA1BP2 MAP4 DDR1 NXF1 RPL31 WDR45B DYNC1H1 HACD3 IPO8 ACTN1 LGMN RDH11 NOLC1 IKBKE GSTP1 PRDX2 PPA1 TUFM RPS3A AGRN PCBP1
ARF1 RPL13 RAB1A SLK SRSF11 ACTBL2 PRMT5 RPS6KA3 ITGB4 YWHAZ MISP CHAMP1 XRCC6 VIM AAMP HMGB1 ULK3 RUVBL2 KRT18 TUBB4B CUL3 PSMD1 RPLP1 PPT1 PSMD13
TNK2 PSMC1 HTATSF1 STT3B KRT4 CALR PSMB1 FLOT2 PDS5B COPE LUC7L FAAH CIRBP RPL7A TEFM TMEM160 DAZAP1 TOMM70 RPS27 SEC24B DSG1 ESYT1 RPS18 RPS23 DNAJB12
POLR1A ARG1 TECR EXOSC9 AGO3 SF3B4 CTSD HSPA1B SERPINB3 HEATR1 FAU ALDH9A1 NUP88 PRKCZ RFC4 CLPTM1 SRPX TRIM28 ASAH1 PABPN1 HRNR NIPSNAP2 SLC25A13 HSP90AB1 FASN
MED9 FBXO22 PSMD3 RAB2A YWHAB MARK1 GANAB TMED2 PRDX1 AURKA DUT FOLH1 AHCY HSDL2 MYL6 JUP SFN ATG16L1 LONP1 RBM28 POLR2E KRT75 CCT7 GLA YWHAG
HADHA KRT13 HNRNPL RAB3GAP2 HSPA4 C18orf32 HSPA5 ERH GEMIN5 DKC1 BCL2L2-PABPN1 RPL5 RNPS1 HNRNPUL1 FLCN LDHA ALB FAR1 H1-10 MRPS14 PFKP RDH13 SRSF3 STAG2 TRIM21
SRSF2 PSMD2 XRN2 MRPS25 H1-1 RPS21 MED13 TPI1 STK10 SNRPD1 GM2A STRAP PIM1 RBM15 EWSR1 ABCE1 AP2A1 RPL10L SLC16A1 HSP90AB2P RPS9 DYNC1LI2 EGFR CAMK2D KRT6C
H2BC21 FYCO1 MYBBP1A MAD2L2 EPHX1 MARS1 RPL3 MAPK14 DDX1 SNRPE NNT ABCD3 H2AZ2 PPP6R1 WDR62 NSDHL PSMB4 SF3A1 RAB4A TAGLN2 RPL35A DARS1 RAI14 PKM CCT6A
PGAM2 FLNB MAP1S SIK3 ARFGEF2 KRT15 IQSEC1 UBD CARM1 ECPAS GAPDH RPS17 KBTBD3 HNRNPA0 S100A9 HADHB BCAP31 FTO PSMA4 SNRPD2 YBX3 RPL6 HP1BP3 LYZ PABPC4
RPL10 SNRNP40 TMEM161A MARK3 RPS25 PSMC6 SMARCC2 GTF3C4 NQO2 GAK SACM1L CAMK2G MRPS22 PPP6R2 GART PPP2R2B GMPPA ANXA4 ATAD3B SRP68 SRRT COPB1 RUVBL1 SPTLC1 BCKDHA
PRKCA IQGAP1 THOC2 VTN KRT76 PRPF8 RRS1 SSR4 PCBD1 AGO1 NELFB LAMTOR1 PSMB2 TUBB8 GMDS GYS1 EPPK1 TBC1D15 RO60 NLRX1 IGF2BP3 RPL7 MED26 VSIG8 KRT71
MIF SDHA RPS12 COL8A1 CLTCL1 CBR3 STAU1 KTN1 RAB33B GMPS RPL14 DHX30 ATP1B3 SNRNP70 RCN1 MARK4 KRT80 MMS19 KRT82 ZC3HAV1L SNRPB2 MED27 MTAP MET UBA5
USP50 CPSF1 ZNF510 TUBB3 SEC24A ALYREF GCN1 SNRPA NHERF1 GRB2 DHX57 RPS6 ECH1 ACOT8 RAB11A RPS16 CYB5R3 RPL22 AMBRA1 SACK1H ATR HNRNPA1 NOC3L MLEC PCBP2
PTK2B DSC2 CHD4 TTN RPL27A SF3B3 STIP1 TMED9 PDIA5 ZMYM4 AZGP1 MED14 RPN2 H2BC13 PSMC4 RBM12B CCNC MYO1B CKB EHMT1 PPIA GSN KRT6B RANBP6 PTBP1
CHLSN TMOD3 SEC22B ZNF638 KRT10 IGHG2 NDUFS2 SAMHD1 MAP3K11 CCT5 YLPM1 RAB7A HAT1 GNPAT SMC4 KRT73 COPB2 COPA ZC3H4 PRKAG1 LYAR RAB14 CYP51A1 SPAG5 GPC4
ACTL6A NUCKS1 EIF3A MED23 PPP2R1A ATP2B4 IPO5 EXOSC4 DYNC1LI1 DHX15 IDS MAT2A GEMIN4 ATP6V1G2 LMBR1 MRPL44 RCBTB1 DDX27 TRIM41 CALU RBM3 RBM34 GOLGB1 SERPINB13 ACTA2
MED8 ARHGEF2 ANP32A XPO1 NDUFB4 HSD17B12 RPS10 QARS NCOA5 C8orf33 TBCD CSNK2A1 LETM2 RPL18A KYAT3 BAG4 CALML5 HNRNPH2 ATP1A2 LTV1 KRT1 RFC3 SURF4 NCLN ANXA1
RBM22 RBM4B ACSL4 GARS1 CTSA EIF3H DYNC2H1 DHRS7B RBM14 CRKL ACOX1 SAFB2 SMARCA4 DENND3 MDN1 PGAM5 UNC80 SRSF10 DNAAF4 HDAC1 TTI1 EXOSC2 SCCPDH CIP2A SLC1A5
HACL2 U2AF1 SPTBN1 PRDX3 VDAC2 LGALS7B KRT9 SLC25A6 ALDH2 TUBA3C RPL34 PGK1 DNAJA1 PABPC1 RPS28 EIF3D HEBP1 COMT KRT5 NKRF TRIP13 CLINT1 RAD50 ANKRD28 WBP2
NSMAF FLG2 GNB2 RPL10A CLIC1 ENO1 TP53BP1 S100A11 TUBA4A SYNCRIP PPP1R12A KCNH2 SPR AP2M1 OSBPL8 EIF3C ACSL3 TUBB RPF2 DPF2 RPL38 OAT ANKRD52 PDCD6 KRT35
KLHL12 EPDR1 SEC24C SGPL1 SPTAN1 GABARAP RPL7L1 TNIK HSP90B1 G3BP2 TENM3 BMP2K PPP6C TOR1AIP1 AMPD1 PRPF6 MAP7D1 RPL30 IGKV1-5 TANK AUP1 ANKRD44 KRT77 SHLD1 CAVIN1
NUP205 TRIM45 APMAP ATG3 H1-2 MPP2 PDCD6IP NIPSNAP1 EIF3B PGRMC2 HSPB1 FECH PRKAB2 PCNA RPS3 CDC5L SLC25A3 LMNA LIMA1 ACAT1 TMT1A HMGA1 FER TBK1 HNRNPA3
RDX PRKCSH RAB8A PKP1 NOM1 COXFA4 CAND1 CAD DDX24 RPLP2 OPA1 TBKBP1 STRBP CDK19 AGO2 NOMO1 MAP1LC3A GRSF1 SFPQ RPL13A HNRNPF EIF2AK2 EEF1B2 TMX1 CYP2C8
RPN1 RTRAF ATP2A2 RPL8 PTPN1 DSC1 PLK1 EXOSC1 DNAJC13 TUT4 RPL17 APOB SEC23B FANCD2 AZI2 PRPH RAB15 GUCY2F RPTN SLC3A2 ANK2 DNAJC10 GRWD1 NAP1L1 KRT24
CLTC TGM1 RBBP7 KLB BSG RNMT HNRNPH3 MME PIKFYVE TFG RBMX GABARAPL2 KRT8 ATAD3A ATP5PB PRKDC PPP2CA PRKCD PSMD12 MOV10 TSR2 HSPA7 TFRC NOP58 UMPS
RFC5 PACS1 ZCCHC8 ATP1A1 PSPC1 HDAC6 STK33 RPS5 PGRMC1 CCT3 HSPA1L EIF4A1 GSK3B PFN1 PSMC5 EEF1A1 MRE11 MDH2 TARDBP FNIP1 MCM5 SMARCC1 POTEH CAPRIN1 BEND5
AIFM1 SRP72 PLS3 PDXK ATP5F1A PDCD2 FLII HNRNPK PPP1CC TEX10 PDIA3 KRT33B TSR1 RTCB AHSA1 ACSL1 NUDT21 SAFB HUWE1 CNN3 NUMA1 ELAVL1 FLNC B3GNT1 MTDH
KRT17 PDIA4 RPL11 PRKAB1 EEF1D GPRC5A DCD SNRNP200 IRS4 ATG4B IMPDH2 RPL24 U2AF2 LARP1 MSH6 PSME3 LLGL1 KRT2 CDK4 EPRS1 LRRC47 DDB1 TPR CYP4Z2P SNRPA1
CLPX HPRT1 SF3B2 YWHAQ SNRPF SRSF1 HNRNPD GABARAPL1 XPO5 RTN4 HNRNPU HLA-B RPL27 TRAFD1 MCM3 DOCK7 TBC1D2B EIF4G1 LETM1 TXN GAR1 SUPT16H WDR11 FAM120A RPS13
SNRPC BRIX1 KARS1 ALDH1B1 HAX1 LRPPRC HSPA4L NCOA7 FDFT1 DHX9 RAB6A DSG4 ATP5F1C HSD17B4 LGALS3BP CAT DDX21 VAC14 MAP1A LARP4B TCP1 PRDX6 SDF4 ESYT2 LSM2
SUB1 KRT78 NCBP1 UBAC2 MTREX HNRNPDL YBEY RASSF1 SRP9 DLAT POF1B DHCR7 MATR3 PRDX4 ENO2 RPS6KA4 LRRC15 TMED10 PSMA7 H2AC4 EEF1A2 MAPK8 SMC1A SCO2 UBA52
POLR1C NUDT16L1 EIF3L SRPRB GDPD1 NUDT1 PRKAA2 HLA-C RPS14 PPP3CB MED25 IRAK2 MED4 NDUFA9 PCMT1 RCN2 NFKB1 LUC7L2 DSP MED29 ANXA7 SNRNP27 TOP1 SSBP1 ATP5PO
KPNB1 H2AC13 STBD1 RPL28 DYNC1I2 EIF3G PRMT1 F7 RPL36 EXOSC10 YWHAE VCP UPF1 HSPA6 RPS2 RPS11 ATP12A HSD17B10 TIAL1 PRPF39 WDFY3 NBR1 PSMD4 H4C6 RPSA
PRKAG2 RFC1 SPECC1 STK4 MED16 PAICS PRKCI NUP210 SET HNRNPA2B1 CAMK1D KRT31 DDX17 RPS8 RAB11FIP5 MARK2 INPP5D AHNAK PTGES2 DPM1 SDHB SLC7A5 ANKFY1 NSUN2 STT3A
EIF5A PSMC2 SQSTM1 ALDOC HSP90AA2P FUS RPS4X PRPF38B RPL15 PUF60 MAP1B MED24 RAB5B HNRNPUL2 SIK2 EFTUD2 POGZ PSMD11 SNRPG C1QBP LMAN2 CAMKK2 KRT6A THOC6 CSE1L
NIF3L1 TAF15 PSMB5 EEA1 RPL12 KBTBD6 PLOD3 TRAP1 RPL19 FOXK2 GTPBP4 RPS29 HSPE1 MYCBP2 DHRS7 SRPRA NONO RBM15B MED20 MED12 TNRC6B MED17 RPS20 NUAK1 RAP2B
DHX36 PURA HNRNPH1 FTSJ3 S100A16 TNK1 SRSF7 IGF2BP1 RPS19 ARL1 XRCC5 SSB CLU KEAP1 SERBP1 PRKAA1 GPAT4 LARS1 TM9SF1 CIZ1 MTPN KRT3 WAPL MELK EIF5A2
KRT7 ARL8B ACADM WDR77 BUB3 SERPINB2 NDUFS3 CBX1 GLUD1 SF3B1 PAIP2 MYH9 WRNIP1 AGPS ACAD11 POLR2B HM13 PSMA2 CDSN CDK3 HYOU1 ACACA DHX8 FLNA RPL4
SHLD2 ATP5MF FAHD1 RANGAP1 TMC1 MTX1 KPNA2 PDHB CHTOP SERPINB12 DDX20 CALCOCO2 TIA1 HSPA9 DNAJA2 TGM3 TNPO1 SERPINH1 PSMC3 PHB2 DYNLL1 NEDD4 GSK3A FBL YAE1
EIF3F SRSF9 SLC25A5 PYGL RPS26 VAT1 CSTB SACK1F KRT85 EIF6 FOXK1 NUP214 RBM39 SMC3 CLCC1 MED13L PKN1 KHDRBS1 DAP3 NPM1 CSTA SRSF5 HECTD1 PLOD1 EIF3E
RBBP4 EEF2 RASSF5 CCNT1 AGL NEK1 RACK1 TUBA1A SMARCB1 NAP1L4 DNAJC7 HSP90AA1 RAN SRPK1 SEC61A1 CCT8 CPSF6 RPS6KA1 CLPB ZNF644 DOK7 ILF3 IGF2BP2 NUP93 CKAP4
DOK1 YTHDC2 SYK CTPS1 RAB39A RPS15A PRRC2C ACTN4 PDPK1 RPL21 PLRG1 WDR5 YME1L1 GTF3C3 LAMB2 DDX5 PYCR2 U2SURP TUBB1 TF POLR2A ATG4A KRT19 NOP2 YTHDF2
RRP1 EXOSC3 AIMP1 CFL1 PDS5A GYG1 IQCB1 SNRPD3 SMC2 CCT2 GFAP AKAP8L MRPS11 PHGDH PRKAR2A PRH2 NAT10 GNL3 FAM91A1 EZR KRT14 RFC2 SNRPB RARS1 FAF2
RPS6KA6 SPTLC2 IGF2R YBX1 SUCLA2 PLEC RBBP6 BCAS2 LPCAT1 S100A8 UNC45A RAB5C TRA2A F8 SCAMP3 AAK1 H1-0 MON2 DDX3X ARMC10 ATG7 HSPH1 FAM234A RPS7 ANXA2
PIGK DDOST PRPF4 UBE2L3 RPL23A TUBB2A RPL23 NACA LRRC59 HNRNPC CBX3 CBS PIP RPL26L1 G3BP1 AP2B1 MOGS PDIA6 PEF1 HSPD1 HNF1A ATP5F1B POFUT2 SRP14 APOBEC3B
PKN2 RRBP1 DST GOLGA2 PSMA6 IRGQ IGHM RBMXL2 RPL37A MED15 TUBA1B RSL1D1 CDK5RAP3 MCCC2 AFG3L2 RCC2 IPO7 DLD KHSRP RAD23B TSLIG3A RPLP0 EIF3I PEBP1 ZMPSTE24
LANCL1 DNAJB1 PRKACA STK3 MYC GTF2I MVP IARS1 ATP5MG HSPA8 TTBK2 AIMP2 PWP1 AURKB UBC RANBP2 PFN2 IQGAP2 CCT4 IRAG1 SCFD1 TIMM50 COA6 NUCLEOLIN ACTB
KRT27 SRRM2 MTHFD1L NIP7 MTHFD1 QPCT CERS1 HNRNPCL1 LIN7A RAD21 KRT16 SERPINB4 PTOV1 RPS24 PPL CLEC4M DGAT2L7P PRPF19 UTRN P4HB DLST NDUFA10 CAPZB EEF1G PHB1
HNRNPR UBE3C TM9SF4 TUBA1C ARFGEF1 GPI HNRNPAB KLHDC2 CSNK2A2 NEK9 ZNF326 SEC23A CANX EMD CHMP2A GPC6 EHMT2 HNRNPM RAE1 RPL18

Gene list: ALDH3A2
aldehyde dehydrogenase 3 family, member A2. Aldehyde dehydrogenase isozymes are thought to play a major role in the detoxification of aldehydes generated by alcohol metabolism and lipid peroxidation. This gene product catalyzes the oxidation of long-chain aliphatic aldehydes to fatty acid. Mutations in the gene cause Sjogren-Larsson syndrome. Alternatively spliced transcript variants encoding different isoforms have been found for this gene. [provided by RefSeq, Jul 2008] (NCBI Entrez Gene Database, 224)
Link: http://www.ncbi.nlm.nih.gov/gene/224
